Set: CDK5
Species: Homo sapiens
Database: Enrichr library KEA 2015
Set type: substrates of a kinase
Resource: http://amp.pharm.mssm.edu/Enrichr

Genes (96):
ADD2, ADRB2, AGAP2, AMPH, APEX1, APP, AR, ATM, AXIN1, BCL2, CACNA1C, CASK, CDK16, CDK5, CDK5R1, CDK5R2, CDKN1B, CLOCK, CORO1A, CRMP1, CTNNB1, CTNND2, DAB1, DBN1, DCX,
DIXDC1, DNM1, DNM1L, DNMT1, DPYSL2, DPYSL3, DRD2, EPRS1, ERBB3, ESYT1, EZR, FZR1, GRIN2A, HTRA2, HTT, KALRN, LMTK1, LMTK2, MAP2K1, MAP2K2, MAPK10, MAPT, MEF2A, MEF2D, MYC,
NDEL1, NEFL, NES, NFAT5, NOS3, NR3C1, NTRK2, PAK1, PIK3C3, PIP5K1C, PLD2, PMAIP1, PPARG, PPP1CA, PPP1R1A, PPP1R1B, PPP1R2, PPP1R9B, PRDX2, PRKN, PRNP, PSEN1, PTK2, PTPN2, PXN,
RASGRF1, RASGRF2, RB1, RHOQ, SEPTIN5, SH3GLB1, SIPA1L1, SRC, STAT3, STK24, STMN1, STXBP1, STXBP2, SUDS3, SYN1, TH, TLN1, TP53, TPPP, VIM, WASF1
